NONHSAG043379
Homo sapiens, miEAA, NPInter mature

microRNAs (3):
- hsa-miR-362-5p
- hsa-miR-486-3p
- hsa-miR-500b-5p
